GO term: glucose 1-dehydrogenase [NAD(P)+] activity
Species: Gallus gallus
Database: Gene Ontology annotations
Description: Catalysis of the reaction: beta-D-glucose + NAD(P)+ = D-glucono-1,5-lactone + NAD(P)H.
Identifier: GO:0047936
Parent terms: is a glucose dehydrogenase activity; is a oxidoreductase activity, acting on the CH-OH group of donors, NAD or NADP as acceptor
Child terms with annotated genes: glucose 1-dehydrogenase (NADP+) activity (1)
Aspect: molecular function
Evidence codes: IEA electronic annotation

Genes annotated directly (1):
- H6PD (hexose-6-phosphate dehydrogenase (glucose 1-dehydrogenase)): enables, IEA

Further genes annotated to more specific terms (1):
- DHDH (dihydrodiol dehydrogenase)
